ileum hypertrophy
Mus musculus, Mouse Genome Informatics, Mammalian Phenotype annotations of single-gene genotypes

an increase in the bulk size of the portion of the small intestine that extends from the jejunum to the colon due to cell enlargement

Identifier: MP:0009484
Synonyms: ileal hypertrophy
Parent terms: is a enlarged ileum

Genes whose perturbation gives this phenotype (1):
- Cftr (CF transmembrane conductance regulator): Cftr<tm1Unc>/Cftr<tm1Unc> PMID:10570187
